TG(14:1(9Z)/20:5(5Z,8Z,11Z,14Z,17Z)/18:3(6Z,9Z,12Z))
Homo sapiens, Harmonizome dataset HMDB Metabolites of Enzymes

Link: http://www.hmdb.ca/metabolites/HMDB48331
Set type: metabolite
Association: protein-metabolite associations by manual literature curation
Measurement: association by literature curation

Genes (34):
- MOGAT1 (monoacylglycerol O-acyltransferase 1)
- MTTP (microsomal triglyceride transfer protein)
- CEL (carboxyl ester lipase)
- DGAT2 (diacylglycerol O-acyltransferase 2)
- DGAT1 (diacylglycerol O-acyltransferase 1)
- CPT1B (carnitine palmitoyltransferase 1B)
- PNPLA3 (patatin like domain 3, 1-acylglycerol-3-phosphate O-acyltransferase)
- PNLIPRP1 (pancreatic lipase related protein 1)
- SLC27A1 (solute carrier family 27 member 1)
- LIPC (lipase C, hepatic type)
- PNLIP (pancreatic lipase)
- APOE (apolipoprotein E)
- MGLL (monoglyceride lipase)
- LPL (lipoprotein lipase)
- LIPA (lipase A, lysosomal acid type)
- APOA5 (apolipoprotein A5)
- APOA4 (apolipoprotein A4)
- PNPLA4 (patatin like domain 4, phospholipase and triacylglycerol lipase)
- CD36 (CD36 molecule (CD36 blood group))
- MOGAT2 (monoacylglycerol O-acyltransferase 2)
- PNLIPRP2 (pancreatic lipase related protein 2 (gene/pseudogene))
- CETP (cholesteryl ester transfer protein)
- CPT2 (carnitine palmitoyltransferase 2)
- LIPE (lipase E, hormone sensitive type)
- APOA1 (apolipoprotein A1)
- APOC3 (apolipoprotein C3)
- CES1 (carboxylesterase 1)
- MOGAT3 (monoacylglycerol O-acyltransferase 3)
- LIPF (lipase F, gastric type)
- LIPG (lipase G, endothelial type)
- PLB1 (phospholipase B1)
- P4HB (prolyl 4-hydroxylase subunit beta)
- CPT1A (carnitine palmitoyltransferase 1A)
- APOB (apolipoprotein B)
